microRNA set: nitrogen catabolite activation of transcription from RNA polymerase II promoter (GO:0001080)
Species: Homo sapiens
Database: miEAA, GO Annotations indirect mature

microRNAs (2):
hsa-miR-192-3p, hsa-miR-92a-3p
